HP_ESOPHAGEAL_CARCINOMA
Homo sapiens, MSigDB 2026.2.Hs, Human Phenotype Ontology

Esophageal carcinoma. The presence of a carcinoma of the esophagus. [https://orcid.org/0000-0002-6410-0882, NCIT:C3513]

Exact source: HP:0011459

Members (12):
DCC TGFBR2 ASCC1 DLEC1 RNF6 WWOX CTHRC1 RHBDF2 LZTS1 MSR1 STAT1 ERBB2
